# NKX6-1 (NK6 homeobox 1)

Organism: Homo sapiens
Source: ChEA3 tissue library, adipose
Content: genes co-expressed with the factor in samples of this tissue

Co-expressed genes (300):
CRYBA2, MYLK2, SLC30A8, RAB25, MNX1, SLC35F3, RAP1GAP, CLDN3, TACSTD2, KDF1, FOXA3, GOLT1A, CD24, GJB1, TMPRSS2, KIF12, RBPJL, IL22RA1, BICDL2, KIRREL2, SFRP5, BHLHA15, PPY, PNLIP, GNMT,
FGFR3, PNLIPRP1, CTRC, KLK1, IAPP, CELA2A, RP11-331F4.4, SLC39A5, AQP12A, CELP, GUCA1C, CELA2B, PLA2G1B, REG1CP, CUZD1, SYCN, SPINK1, AQP12B, PRSS3P2, SERPINA4, CTRB2, GCG, CEL, PRSS1, PNLIPRP2,
GP2, REG3G, CTRB1, SST, REG1B, INS, CELA3A, REG1A, CELA3B, CLPS, PRSS2, PRSS3P5, CPA1, SERPINI2, CPA2, AQP8, PTF1A, AMY2A, CLDN10, GLS2, OLFM4, VTCN1, HNF4G, PDIA2, CPB1,
AKR7A3, HPN, NRTN, TMEM125, GSTA2, LEFTY1, SLC30A2, CASR, CFTR, ALDOB, CAMSAP3, FGL1, SERPINA3, LARGE2, NR0B2, OVOL2, DPEP1, TRPV6, LLGL2, CAMK2N2, ERICH5, EPCAM, PRSS3P1, AMBP, ESRP1,
KCNK16, PRR15L, CCNO, BRSK2, BSPRY, G6PC2, CLDN4, CHGA, CTRL, RP11-709P2.1, FAAH2, CRB3, TMEM52, MAT1A, SERPINA6, SLC43A1, TPRN, ELMO3, GATM, WNK2, VGF, RP11-569D9.5, RP11-407N17.3, HGD, CFC1,
SCML2P1, PCSK1N, PROM1, ACY3, CTNND2, RP11-468N14.5, AC068831.17, RHOV, CHGB, PRSS8, MFSD6L, SCGB2A1, RORC, ALB, CHRM3, ESRP2, KCNJ16, KRTCAP3, NPHS1, FAM3B, EHF, SPTBN2, EGF, PRSS16, TMED11P,
GRB7, SMIM22, AP1M2, ELF3, RP11-680E19.2, CBLC, GC, TM4SF4, ARHGDIG, SPINT1, PRODH2, SLC8A2, NPM2, EPO, FXYD2, LAD1, TECPR1, GATA4, TMED6, REG4, AC243734.1, SPSB4, RBP1, SYT6, ANKRD22,
RAB17, PKHD1, ELAPOR1, ITIH4, KIF1A, REG3A, IMPA2, COMTD1, HABP2, XBP1, HNF1A, CDX2, ABCC8, SHISAL2B, CLDN7, RIPK4, F11, KCNJ11, ERO1B, C1orf116, RFX6, GGT6, HEPACAM2, KRT8, PAIP2B,
ENTREP2, C1orf210, DERL3, ILDR1, GPRIN2, TRIM50, UNC5CL, RP11-206P5.2, HTR3A, PDX1, NEURL3, PGGHG, TTR, DLG3, ERP27, CDH1, ARSL, ZNF98, TMC4, SUSD4, FOXA2, SLC44A3, UGT2B15, FA2H, HKDC1,
BNIP5, CLPSL2, FHIP1A, RASSF7, RP5-1187M17.10, RBBP8NL, PKP3, INSM1, RNF186, ZNF710, HEYL, CNKSR1, INAVA, SHC2, SEMA4B, SYTL1, EDN3, C10orf120, LSR, CCDC187, SDHDP1, CCDC110, ENKD1, CHMP4C, NPY,
SLC38A5, RP11-407P18.1, NHSL3, FBXO2, SLC35D3, CHDH, FAM174B, SCTR, DEFB1, USP43, SERPINB1, RNF43, SOWAHB, CELF3, KCNK5, A1CF, TBC1D30, TMEM70, GRHL2, SPATA2L, HOOK1, PCP2, KSR1, PRSS3, RAMP1,
MT1H, FGFR4, PGBD5, RP11-40A7.2, DDIT4, HOMER2, RP4-809F18.1, BEGAIN, OTOP3, MT1G, ERN1, TMEM51, DUSP26, FFAR1, RHOXF1P1, DNAH5, MAPK8IP1, RHOXF1P3, STARD10, CXCL17, EMID1, PLPP5, SLC4A4, PLP2, TNK1
